Organism: Homo sapiens
Source: Enrichr library Rummagene signatures
Set type: gene sets mined from supplementary tables of open-access papers
Resource: https://rummagene.com/

Labelled up (83):
MMS22L, MPO, CCDC80, LAYN, TMEM74B, MERTK, RCAN2, ROR1, FLT1, NDUFAF5, RAB40A, UBE2I, RAB40AL, TSN, COPS7A, BASP1, PDE6B, RIBC2, ST6GALNAC3, PTK7, PLEKHA2, PTMA, BRF1, PAPPA2, NRG1,
DZIP1L, MYOM2, CTSH, ZNF488, PPM1H, SCART1, ITGAX, NIBAN1, PKNOX1, BRD9, DCT, KIF20B, LRIG2, TGM3, COL18A1, MYL12B, GNG2, RAB3C, NUDT4, RASD1, RHOU, LRRK1, CST3, NCBP2L, MYL12A,
GHITM, ARHGAP19, HTR1A, EIF3C, CALN1, PHGDH, NCBP2, CREG2, ATP6V1C2, DRAXIN, ZNF423, EIF3CL, CPQ, LOXL2, RAB40B, KCNN3, SNAP25, HES1, EIF4A3, GALR1, AP1S2, DIRAS2, NR5A1, TRIM58, C2CD4C,
GSPT1, OTULINL, DCHS2, NAALADL1, GLDN, MYO3A, IGFBPL1, SERPINF1

Gene list: PMC7668098-pnas.2011884117.sd16.xlsx-GABA Conc Ch-up GREs Genes-Genename
Study: PMC7668098
